# Pre-conventional dendritic cell, Bone marrow

Organism: Mus musculus
Source: CellMarker 2.0
Tissue: Bone marrow
Condition: normal

Marker genes (3):
- Flt3 (FMS-like tyrosine kinase 3): review (PMID 31402908)
- Itgax (integrin alpha X): review (PMID 31402908)
- Zbtb46 (zinc finger and BTB domain containing 46): review (PMID 31402908)

Cell Ontology: CL:0002010
Papers: Tuning the Tumor Myeloid Microenvironment to Fight Cancer. Frontiers in immunology 2019 (PMID 31402908)
